myofibrillar myopathy 13 with rimmed vacuoles
Homo sapiens, Alliance of Genome Resources disease annotations

A myofibrillar myopathy that is characterized by progressive muscle weakness and atrophy usually beginning in adulthood, although rare patients may have earlier onset, even in childhood and that has material basis in heterozygous mutation in the HSPB8 gene on chromosome 12q24.

Identifier: DOID:0051045
Synonyms: MFM13; myofibrillar myopathy 13; rimmed vacuolar myopathy
Parent terms: is a autosomal dominant disease; is a myofibrillar myopathy
Evidence codes: IAGP association of genotype and phenotype

Associated genes (1):
- HSPB8 (heat shock protein family B (small) member 8): implicated, IAGP
